mitochondrial DNA depletion syndrome 3
Homo sapiens, Alliance of Genome Resources disease annotations

A mitochondrial DNA depletion syndrome that is characterized by onset in infancy of progressive liver failure and neurologic abnormalities, hypoglycemia, and increased lactate in body fluids, and has material basis in autosomal recessive inheritance of homozygous or compound heterozygous mutation in the deoxyguanosine kinase gene on chromosome 2p13.

Identifier: DOID:0080121
Synonyms: mitochondrial DNA depletion syndrome 3 (hepatocerebral type); mitochondrial DNA depletion syndrome 3, hepatocerebral; MTDPS3
Parent terms: is a autosomal recessive disease; is a mitochondrial DNA depletion syndrome; is a hepatic encephalopathy
Evidence codes: IAGP association of genotype and phenotype; IEA electronic annotation

Associated genes (4):
- DGUOK (deoxyguanosine kinase): implicated via orthology, IEA based on Dguok (Rno) | implicated, IAGP
- MPV17 (mitochondrial inner membrane protein MPV17): implicated via orthology, IEA based on Mpv17 (Mmu), SYM1 (Sce)
- MPV17L (MPV17 mitochondrial inner membrane protein like): implicated via orthology, IEA based on SYM1 (Sce)
- MPV17L2 (MPV17 mitochondrial inner membrane protein like 2): implicated via orthology, IEA based on SYM1 (Sce)
